GO term: calcium ion import
Species: Rattus norvegicus
Database: Gene Ontology annotations
Description: The directed movement of calcium ions into a cell or organelle.
Identifier: GO:0070509
Synonyms: calcium ion uptake
Parent terms: is a calcium ion transport
Child terms with annotated genes: calcium ion import across plasma membrane (20)
Aspect: biological process
Evidence codes: IBA biological aspect of ancestor; IDA direct assay; IEA electronic annotation; IMP mutant phenotype; ISO sequence orthology; ISS sequence or structural similarity

Genes annotated directly (17):
- Cacna1a (calcium voltage-gated channel subunit alpha1 A): involved in, IMP PMID:15548655; IDA PMID:21611731; IEA
- Slc24a5 (solute carrier family 24 member 5): involved in, IEA; ISO
- Cacna1i (calcium voltage-gated channel subunit alpha1 I): involved in, IDA PMID:16935432; IBA
- Cacna1h (calcium voltage-gated channel subunit alpha1 H): involved in, IDA PMID:16935432; IMP PMID:19443576; IBA; ISO
- Cacna1d (calcium voltage-gated channel subunit alpha1 D): involved in, IMP PMID:16706838; ISO
- Trpv4 (transient receptor potential cation channel, subfamily V, member 4): involved in, IDA PMID:20657843; IEA; ISO
- Slc8a1 (solute carrier family 8 member A1): involved in, IDA PMID:11916852; ISO
- AABR07005775.1: involved in, IEA
- Trpv6 (transient receptor potential cation channel, subfamily V, member 6): involved in, IDA PMID:10875938
- Cacna1e (calcium voltage-gated channel subunit alpha1 E): involved in, IDA PMID:21611731; IEA
- Calhm2 (calcium homeostasis modulator family member 2): involved in, ISS; ISO
- Cacna1g (calcium voltage-gated channel subunit alpha1 G): involved in, IDA PMID:16935432; IBA; IEA; ISO
- Micu1 (mitochondrial calcium uptake 1): involved in, ISS; ISO
- Cacna1c (calcium voltage-gated channel subunit alpha1 C): involved in, IMP PMID:19422800
- Cacna1b (calcium voltage-gated channel subunit alpha1 B): involved in, IMP PMID:15548655; IEA
- Mcur1 (mitochondrial calcium uniporter regulator 1): acts upstream of or within, ISO | involved in, ISO
- Slc30a1 (solute carrier family 30 member 1): involved in, IMP PMID:16741752

Genes annotated directly: acts upstream of or within, ISO (7):
Ankrd22 Cask Cdk5 Ddit3 Itpripl1 Orai1 Selenon

Genes annotated directly: involved in, ISO (5):
Trpc4 Slc24a2 Cacnb2 Gck Atp2a1

Further genes annotated to more specific terms (12):
Trpv5, Trpm2, Trpv2, Trpm1, Trpv1, Slc8a3, Slc24a4, Cacna1s, Slc8a2, Cacna1f, Pawr, Trpv3
